Organism: Danio rerio
Source: ZFIN single-gene phenotypes, by affected structure or process
Aspect: zebrafish anatomy

Genes whose perturbation gives this phenotype (14):
- aqp8a.2 (aquaporin 8a, tandem duplicate 2): (absence of anatomical entity) aqp8a.2<zf3698/zf3698> (AB) ZDB-PUB-220727-7; (absence of anatomical entity) aqp8a.2<zf3700/zf3700> (AB) ZDB-PUB-220727-7; (absence of anatomical entity) aqp8a.2<zf3699/zf3699> (AB) ZDB-PUB-220727-7
- ascl1a (achaete-scute family bHLH transcription factor 1a): (anterior region increased diameter) ascl1a<t25215/t25215> ZDB-PUB-130207-8
- chd8 (chromodomain helicase DNA binding protein 8): (structure) chd8<sa19827/sa19827> (AB) ZDB-PUB-221115-77
- chs1 (chitin synthase 1): (chitin synthase activity decreased occurrence) TU + MO1-chs1 ZDB-PUB-150317-6
- dhx15 (DEAH-box helicase 15): (decreased size) dhx15<zf3775/zf3775> (AB) ZDB-PUB-230213-23
- dscamb (DS cell adhesion molecule b): (food decreased amount) dscamb<la222/+> ZDB-PUB-180913-16; (food decreased amount) dscamb<la222/la222> ZDB-PUB-180913-16
- ercc2 (ERCC excision repair 2, TFIIH core complex helicase subunit): (decreased size) ercc2<whu312/whu312> ZDB-PUB-220907-37
- hnf4a (hepatocyte nuclear factor 4, alpha): (decreased volume) hnf4a<rdu14/rdu14> ZDB-PUB-170408-8
- ifnlr1 (interferon lambda receptor 1): (distended) AB + MO3-ifnlr1 ZDB-PUB-180223-33
- ltv1 (LTV1 ribosome biogenesis factor): (decreased width) ltv1<swu54/swu54> (TU) ZDB-PUB-211026-10
- mapk7 (mitogen-activated protein kinase 7): (morphology) mapk7<syu501/syu501> (AB) ZDB-PUB-230601-34; (morphology) mapk7<syu502/syu502> (AB) ZDB-PUB-230601-34
- mttp (microsomal triglyceride transfer protein): (increased diameter) pd1034Tg + MO1-mttp ZDB-PUB-210709-9
- pomca (proopiomelanocortin a): (food increased amount) pomca<ihb408/ihb408> ZDB-PUB-190627-11
- unc45a (unc-45 myosin chaperone A): (apical surface smooth) unc45a<tr12/tr12> ZDB-PUB-220517-17

Phenotype: intestine lumen
Anatomical space within the intestine where digestion normally occurs.  The intestinal lumen begins as an interconnected web of small space at 43 hpf that over time remodels to form a single continuous tube at 68hpf.  Lumen maturation proceeds from anterior to posterior along the intestine.
Identifier: ZFA:0005807
Parent terms: is a anatomical entity; is a lumen; part of intestine
